cellular response to steroid hormone stimulus
Sus scrofa, Gene Ontology annotations

Any process that results in a change in state or activity of a cell (in terms of movement, secretion, enzyme production, gene expression, etc.) as a result of a steroid hormone stimulus.

Identifier: GO:0071383
Parent terms: is a cellular response to hormone stimulus; is a response to steroid hormone; is a cellular response to lipid
Child terms with annotated genes: steroid hormone receptor signaling pathway (46); cellular response to corticosteroid stimulus (11); cellular response to progesterone stimulus (1)
Aspect: biological process
Evidence codes: IEA electronic annotation; ISS sequence or structural similarity

Genes annotated directly (1):
- NR3C1 (nuclear receptor subfamily 3 group C member 1): involved in, IEA; ISS

Genes annotated directly: involved in, IEA (6):
- ATP1A2 (ATPase Na+/K+ transporting subunit alpha 2)
- NKX3-1 (NK3 homeobox 1)
- MED1 (mediator complex subunit 1)
- URI1 (URI1 prefoldin like chaperone)
- ADTRP (androgen dependent TFPI regulating protein)
- ATP1A1 (ATPase Na+/K+ transporting subunit alpha 1)

Further genes annotated to more specific terms (54):
- ABHD2 (abhydrolase domain containing 2, acylglycerol lipase)
- ANXA1 (annexin A1)
- AQP1 (aquaporin 1)
- AR (androgen receptor)
- C1orf116
- CALCOCO1 (calcium binding and coiled-coil domain 1)
- CASP9 (caspase 9)
- DAXX (death domain associated protein)
- ESR1 (estrogen receptor 1)
- ESR2 (estrogen receptor 2)
- ESRRA (estrogen related receptor alpha)
- ESRRB (estrogen related receptor beta)
- ESRRG (estrogen related receptor gamma)
- F1RTW1
- GPER1 (G protein-coupled estrogen receptor 1)
- GSK3A (glycogen synthase kinase 3 alpha)
- KDM3A (lysine demethylase 3A)
- KDM4C (lysine demethylase 4C)
- KLF9 (KLF transcription factor 9)
- LOC102165761 (heterogeneous nuclear ribonucleoprotein U)
- LOC102166523 (RWD domain-containing protein 1-like)
- NCOA1 (nuclear receptor coactivator 1)
- NEDD4 (NEDD4 E3 ubiquitin protein ligase)
- NEUROD1 (neuronal differentiation 1)
- NR2E3 (nuclear receptor subfamily 2 group E member 3)
- NR3C2 (nuclear receptor subfamily 3 group C member 2)
- OR51E2
- PADI2 (peptidyl arginine deiminase 2)
- PAQR7 (progestin and adipoQ receptor family member 7)
- PAQR8 (progestin and adipoQ receptor family member 8)
- PDE3A (phosphodiesterase 3A)
- PGR (progesterone receptor)
- PHB1 (prohibitin 1)
- POU4F2 (POU class 4 homeobox 2)
- PPARA (peroxisome proliferator activated receptor alpha)
- PPARGC1B (PPARG coactivator 1 beta)
- RHOA (ras homolog family member A)
- RWDD1 (RWD domain containing 1)
- RXRA (retinoid X receptor alpha)
- RXRB (retinoid X receptor beta)
- RXRG (retinoid X receptor gamma)
- SAFB (scaffold attachment factor B)
- SCGB2A2 (secretoglobin family 2A member 2)
- SRC (SRC proto-oncogene, non-receptor tyrosine kinase)
- SSTR5 (somatostatin receptor 5)
- TFAP4 (transcription factor AP-4)
- TMF1 (TATA element modulatory factor 1)
- TRIP4 (thyroid hormone receptor interactor 4)
- UBE3A (ubiquitin protein ligase E3A)
- UBR5 (ubiquitin protein ligase E3 component n-recognin 5)
- VPS54 (VPS54 subunit of GARP complex)
- YWHAH (tyrosine 3-monooxygenase/tryptophan 5-monooxygenase activation protein eta)
- ZDHHC7 (zinc finger DHHC-type palmitoyltransferase 7)
- ZMIZ1 (zinc finger MIZ-type containing 1)
